Relations of Homo sapiens CIDEA in curated interaction databases, through Pathway Commons

CIDEA interacts with ALB (BioGRID) [PMID 33961781]; CIDEB (BioGRID/HPRD) [PMID 10837461]; CIDEC (BioGRID) [PMID 19843876]; ICAM1 (IntAct/BioGRID) [PMID 28514442, 33961781]; IGHG2 (IntAct) [PMID 28514442]; KPRP (IntAct/BioGRID) [PMID 28514442]; MIEF2 (IntAct/BioGRID) [PMID 32296183]; NR1H2 (IntAct) [PMID 21315073]; PKP1 (IntAct/BioGRID) [PMID 26186194, 28514442, 33961781]; PKP3 (BioGRID) [PMID 26186194]; PPP2R5B (BioGRID) [PMID 26186194, 28514442]; PRKAB1 (BioGRID) [PMID 18480843]; RAF1 (BioGRID) [PMID 36244648]; S100A14 (BioGRID) [PMID 26186194]; SERPINA12 (IntAct/BioGRID) [PMID 26186194, 28514442, 33961781]; UCP1 (HPRD) [PMID 12910269]; ZBTB16 (IntAct/BioGRID/HPRD) [PMID 16169070].